# GCGCCUG

Organism: Homo sapiens
Source: miEAA, miRBase Seed family mature

microRNAs (1):
- hsa-miR-6720-3p
